# Question mark ear

Organism: Homo sapiens
Source: Human Phenotype Ontology gene annotations

Cleft between the helix and the lobe.

Genes with this phenotype in their diseases (4):
- PLCB4 (phospholipase C beta 4): auriculocondylar syndrome 2B (OMIM:620458, 5/5); Auriculocondylar syndrome (ORPHA:137888, frequent)
- HDAC9 (histone deacetylase 9): auriculocondylar syndrome 4 (OMIM:620457, 8/10)
- EDN1 (endothelin 1): question mark ears, isolated (OMIM:612798); Auriculocondylar syndrome (ORPHA:137888, frequent); auriculocondylar syndrome 3 (OMIM:615706, 9/9)
- GNAI3 (G protein subunit alpha i3): Auriculocondylar syndrome (ORPHA:137888, frequent); auriculocondylar syndrome 1 (OMIM:602483)

Identifier: HP:0030022
Synonyms: Constricted ear; Cosman ear; Question mark ears
Parent terms: is a Abnormal pinna morphology
